Organism: Xenopus laevis
Source: Alliance of Genome Resources disease annotations
Evidence codes: IEA electronic annotation

Associated genes (2):
- tp53.L (tumor protein p53 L homeolog): implicated via orthology, IEA based on TP53 (Hsa)
- tp53.S (tumor protein p53 S homeolog): implicated via orthology, IEA based on TP53 (Hsa)

Disease: choroid plexus papilloma
A usually benign neoplasm that arises from the cuboidal epithelium of the choroid plexus and takes the form of an enlarged CHOROID PLEXUS, which may be associated with oversecretion of CSF. The tumor usually presents in the first decade of life with signs of increased intracranial pressure including HEADACHES; ATAXIA; DIPLOPIA; and alterations of mental status. In children it is most common in the lateral ventricles and in adults it tends to arise in the fourth ventricle. Malignant transformation to choroid plexus carcinomas may rarely occur. (Adams et al., Principles of Neurology, 6th ed, p667; DeVita et al., Cancer: Principles and Practice of Oncology, 5th ed, p2072)
Identifier: DOID:2626
Synonyms: childhood choroid plexus papilloma; choroid plexus papilloma, no ICD-O subtype; choroid plexus papillomas; CPP; papilloma of choroid plexus; papilloma of the choroid plexus
Parent terms: is a central nervous system benign neoplasm; is a papilloma; is a cerebrovascular benign neoplasm; is a Choroid Plexus Neoplasms
